PD187394
Homo sapiens, Probes & Drugs

Targets (8):
- MMP3 (matrix metallopeptidase 3): biochemical pActivity 4.57
- MMP2 (matrix metallopeptidase 2): biochemical pActivity 5.92
- MMP9 (matrix metallopeptidase 9): biochemical pActivity 6.16
- MMP16 (matrix metallopeptidase 16): biochemical pActivity 5.89
- MMP14 (matrix metallopeptidase 14): biochemical pActivity 5.89
- MMP13 (matrix metallopeptidase 13): biochemical pActivity 5.57
- MMP8 (matrix metallopeptidase 8): biochemical pActivity 6.21
- MMP12 (matrix metallopeptidase 12): biochemical pActivity 5.92
